Organism: Homo sapiens
Source: miEAA, GO Annotations mature

microRNAs (2):
- hsa-miR-185-3p
- hsa-miR-185-5p

microRNA set: negative regulation of (R)-mevalonic acid biosynthetic process (GO:0106108)
